# vacuolar proton-transporting V-type ATPase, V0 domain

Organism: Aspergillus nidulans FGSC A4
Source: Gene Ontology annotations
Aspect: cellular component
Evidence codes: IBA biological aspect of ancestor; IEA electronic annotation

The V0 domain of a proton-transporting V-type ATPase found in the vacuolar membrane.

Genes annotated directly (1):
- ANIA_11332 (uncharacterized protein): part of, IBA

Genes annotated directly: part of, IEA (5):
ANIA_03168, ANIA_04718, ANIA_05083, ANIA_05606, ANIA_07603

Identifier: GO:0000220
Synonyms: vacuolar hydrogen ion-transporting ATPase V0 domain
Parent terms: is a proton-transporting V-type ATPase, V0 domain; part of vacuolar proton-transporting V-type ATPase complex
